Organism: Homo sapiens
Source: ChEA3 tissue library, fibroblast
Content: genes co-expressed with the factor in samples of this tissue

Co-expressed genes (300):
ZNF844, ATCAY, ZNF850, LRG1, ZNF486, ZNF555, NR5A2, ZNF681, ZNF121, POC1B, ZNF675, ZNF644, ZBTB8B, ZNF708, C5AR1, ZNF714, ZNF43, WDR12, ZNF91, OCLN, CCL22, MPV17L, CFAP299, ZNF283, ZNF737,
ARHGAP8, ZNF713, KCNH6, ZNF451, SACK1F, NOTO, ITGAL, IL10, SCN3B, CTCFL, ZNF677, MAB21L3, LIN7C, RAB3IP, ZNF141, ZNF594, ZNF738, CDKL5, ZNF169, RP11-58E21.1, SLC13A5, ZNG1F, A2ML1, CYP17A1, SRGAP3,
PPIL3, PLEKHH1, SLC50A1, GTF2H2, SYNE4, FOXN2, ZNF766, SP4, DRAXIN, SCAI, SNX29P2, TPM3P9, UNC13C, FAM227A, NTRK3, KCNE1, CTD-2554C21.2, SKIL, MTCO3P21, KIR3DX1, CYTH4, TMEM33, PAPOLG, RP11-52B19.10, DAPL1,
C6orf141, YWHAQP5, ECT2L, THUMPD1, LRIG2, CCDC122, BICDL1, ZNG1B, ARF6, CALN1, CCDC144BP, ZNF721, CYP46A1, FAM153B, NCCRP1, TBC1D27P, PCDH11X, AEBP2, ZNF793, ZNF417, GGT6, ZNF765, PPARGC1B, ZKSCAN3, ZNF813,
IKZF3, ZNF442, RPS6KL1, ZNF468, DHODH, PPP6R3, NDUFB5, RO60, WDR17, AC156455.2, ZNF525, BRWD1, PTPN3, NDUFB4P10, TMEM67, ZNF566, ACAP1, ZIK1P1, HELB, OR2A15P, RP11-231P20.2, NUP155, ZNF587, ZNF665, GNG4,
SLC7A13, FAM9C, DCDC1, ZNF543, PIAS1, CYP4F3, ARID4B, NPHS1, AL353898.1, RP5-1000K24.2, SLC52A1, CTD-3018O17.6, ZNF724, DRC8, CCDC88B, CFAP418, BNIP3P28, SFMBT1, ZNF431, RHEX, FRRS1L, GNAL, TMEM268, SPATA21, IFNLR1,
PRRG4, CEACAM22P, RP13-383K5.4, STAC2, TRPM3, ZNF260, RP11-339B9.1, USP47, RP11-307A17.2, SUB1, TMPRSS11BNL, ZNF548, ADCY2, DDX50P1, KIF6, AKAP9, TPH2, EXPH5, CHORDC1, UGT1A1, CHST6, HAMP, NLRP12, DDAH1, MPIG6B,
AC016712.1, CFAP69, RP11-295B17.6, TBX6, TTBK2, CSNK1A1, SLC30A2, GYG2P1, GTF2IP11, ELMO1, SDR42E1, SLFN12L, DELEC1, PTEN, CR1, ARHGAP15, MZB1, ZNF615, ZNF841, CHEK1, PHC3, TINCR, TEX10, GCNT2, ZFP14,
STK33, NFAM1, TOR1AIP2, RP11-586D19.1, NANOG, RSPH3, ALPK1, RMND5A, RP11-646I6.3, ZNF583, RP3-369A17.6, LRRC8B, CTD-2311M21.2, ZNF726, EFHB, LRRC57, RP11-536C10.3, CCDC30, C17orf75, PACRGL, POU5F2, ATP6V0D2, IYD, PLEKHD1, MUC20,
ZNF780B, STMND1, GCC2, AKAP5, C6orf62, RPL7P41, SDE2, SGK3, DNAAF1, C6orf163, TCF23, PYGM, AMD1P4, SNX2, MED12L, RNF125, SPN, XRCC2, SETD4, INO80D, SENP7, ANKRD30BP2, RP11-548K12.9, ACACB, PARD6G,
NCMAP, TMPRSS2, DCAF16, SIGLEC8, ISLR2, SLC34A2, SPMIP8, PCDHA10, ZNF826P, PDHX, ZNF154, PTBP2, GP2, TIAM2, HOATZ, NYAP2, SPIRE2, DNAAF6, DNAH17, TRAPPC2, RPL10P3, ZFP82, LCOR, RP11-266L9.1, GPR12,
RP11-809N15.3, EIF2S3, NXNL2, NOS1, SPICE1, ZMYM1, ZNF207, AC063976.7, CFAP97D1, RP1L1, GPR132, MTF2, ZNF674, FBXO15, UTP15, CFAP92, DGKB, TRAPPC3L, PCDHB11, PTCHD1, FNIP1, ZNF286A, LINC02210, ZNF93, AC129778.2

Transcription factor: ZNF28 (zinc finger protein 28)
